GO term: transferase activity, transferring alkyl or aryl (other than methyl) groups
Species: Bos taurus
Database: Gene Ontology annotations
Description: Catalysis of the transfer of an alkyl or aryl (but not methyl) group from one compound (donor) to another (acceptor).
Identifier: GO:0016765
Synonyms: transferase activity, transferring alkyl or aryl groups, other than methyl groups
Parent terms: is a transferase activity
Child terms with annotated genes: glutathione transferase activity (27); hydroxymethylbilane synthase activity (1); methionine adenosyltransferase activity (3); prenyltransferase activity (16); spermidine synthase activity (1); alkylglycerone-phosphate synthase activity (1); corrinoid adenosyltransferase activity (1); tRNA-uridine aminocarboxypropyltransferase activity (2); spermine synthase activity (1); deoxyhypusine synthase activity (1); N-acylneuraminate-9-phosphate synthase activity (1); tRNA dimethylallyltransferase activity (1); 2-(3-amino-3-carboxypropyl)histidine synthase activity (2); tRNA 4-demethylwyosine alpha-amino-alpha-carboxypropyltransferase activity (1); rRNA small subunit aminocarboxypropyltransferase activity (1)
Aspect: molecular function
Evidence codes: IDA direct assay; IEA electronic annotation

Genes annotated directly (1):
- MMAB (metabolism of cobalamin associated B): enables, IDA PMID:12514191

Genes annotated directly: enables, IEA (7):
COQ2, COX10, DHDDS, FDFT1, FDPS, NUS1, UBIAD1

Further genes annotated to more specific terms (52):
- AGPS (alkylglycerone phosphate synthase)
- ALOX5AP (arachidonate 5-lipoxygenase activating protein)
- DHPS (deoxyhypusine synthase)
- DPH1 (diphthamide biosynthesis 1)
- DPH2 (diphthamide biosynthesis 2)
- DTWD1 (DTW domain containing 1)
- DTWD2 (DTW domain containing 2)
- FNTA (farnesyltransferase, CAAX box, subunit alpha)
- FNTB (farnesyltransferase, CAAX box, beta)
- GGPS1 (geranylgeranyl diphosphate synthase 1)
- GSTA1 (glutathione S-transferase alpha 1)
- GSTA2 (glutathione S-transferase alpha 2)
- GSTA3 (glutathione S-transferase, alpha 3)
- GSTA4 (glutathione S-transferase alpha 4)
- GSTA5 (glutathione S-transferase alpha 5)
- GSTK1 (glutathione S-transferase kappa 1)
- GSTM2 (glutathione S-transferase M2)
- GSTM3 (glutathione S-transferase mu 3)
- GSTO2 (glutathione S-transferase omega 2)
- GSTT1 (glutathione S-transferase theta 1)
- GSTT2 (glutathione S-transferase theta 2)
- GSTT4 (glutathione S-transferase, theta 4)
- GSTZ1 (glutathione S-transferase zeta 1)
- HMBS (hydroxymethylbilane synthase)
- HPGDS (hematopoietic prostaglandin D synthase)
- LANCL1 (LanC like glutathione S-transferase 1)
- LOC100295687 (glutathione S-transferase Mu 1)
- LOC281806 (glutathione S-transferase pi 1)
- LOC327709 (glutathione S-transferase M1)
- LOC615514 (glutathione S-transferase mu 1-like)
- LOC783879 (glutathione S-transferase mu 1)
- LOC785216 (glutathione S-transferase omega-1)
- LTC4S (leukotriene C4 synthase)
- MAT1A (methionine adenosyltransferase 1A)
- MAT2A (methionine adenosyltransferase 2A)
- MGST1 (microsomal glutathione S-transferase 1)
- MGST2 (microsomal glutathione S-transferase 2)
- MGST3 (microsomal glutathione S-transferase 3)
- NANS (N-acetylneuraminate synthase)
- PDSS1 (decaprenyl diphosphate synthase subunit 1)
- PDSS2 (decaprenyl diphosphate synthase subunit 2)
- PGGT1B (protein geranylgeranyltransferase type I subunit beta)
- PTAR1 (protein prenyltransferase alpha subunit repeat containing 1)
- PTGES (prostaglandin E synthase)
- RABGGTA (Rab geranylgeranyltransferase subunit alpha)
- RABGGTB (Rab geranylgeranyltransferase subunit beta)
- SMS (spermine synthase)
- SPRTN (SprT-like N-terminal domain)
- SRM (spermidine synthase)
- TRIT1 (tRNA isopentenyltransferase 1)
- TSR3 (TSR3 ribosome maturation factor)
- TYW2 (tRNA wybutosine-synthesizing protein 2)
